Organism: Mus musculus
Source: miEAA, TransmiR Transcription factors precursor

microRNAs (415):
mmu-let-7e mmu-let-7g mmu-let-7i mmu-mir-103-1 mmu-mir-103-2 mmu-mir-106b mmu-mir-107 mmu-mir-1190 mmu-mir-1191b mmu-mir-1192 mmu-mir-1199 mmu-mir-12180 mmu-mir-12182 mmu-mir-12184 mmu-mir-12185 mmu-mir-12186 mmu-mir-12187 mmu-mir-12188 mmu-mir-12191 mmu-mir-12192 mmu-mir-12193 mmu-mir-12194 mmu-mir-12197 mmu-mir-12201 mmu-mir-12202
mmu-mir-1224 mmu-mir-1231 mmu-mir-125a mmu-mir-125b-2 mmu-mir-128-1 mmu-mir-1291 mmu-mir-1306 mmu-mir-130c mmu-mir-133c mmu-mir-139 mmu-mir-145b mmu-mir-146b mmu-mir-148b mmu-mir-149 mmu-mir-151 mmu-mir-153 mmu-mir-15a mmu-mir-16-1 mmu-mir-1839 mmu-mir-1843b mmu-mir-186 mmu-mir-1893 mmu-mir-1896 mmu-mir-1904 mmu-mir-1905
mmu-mir-191 mmu-mir-1927 mmu-mir-1929 mmu-mir-1930 mmu-mir-1931 mmu-mir-1932 mmu-mir-1933 mmu-mir-1934 mmu-mir-1936 mmu-mir-193a mmu-mir-194-1 mmu-mir-1942 mmu-mir-1945 mmu-mir-1946b mmu-mir-1947 mmu-mir-1950 mmu-mir-1951 mmu-mir-1955 mmu-mir-1958 mmu-mir-1960 mmu-mir-1964 mmu-mir-1967 mmu-mir-1968 mmu-mir-1970b mmu-mir-1970c
mmu-mir-1981 mmu-mir-207 mmu-mir-210 mmu-mir-215 mmu-mir-22 mmu-mir-25 mmu-mir-26b mmu-mir-2861 mmu-mir-28c mmu-mir-29b-2 mmu-mir-29c mmu-mir-300 mmu-mir-301a mmu-mir-3057 mmu-mir-3058 mmu-mir-3061 mmu-mir-3062 mmu-mir-3064 mmu-mir-3065 mmu-mir-3066 mmu-mir-3067 mmu-mir-3068 mmu-mir-3075 mmu-mir-3076 mmu-mir-3077
mmu-mir-3080 mmu-mir-3081 mmu-mir-3083 mmu-mir-3084-1 mmu-mir-3084-2 mmu-mir-3086 mmu-mir-3087 mmu-mir-3089 mmu-mir-3091 mmu-mir-3092 mmu-mir-3094 mmu-mir-3095 mmu-mir-30c-1 mmu-mir-30e mmu-mir-3101 mmu-mir-3103 mmu-mir-3109 mmu-mir-32 mmu-mir-320 mmu-mir-326 mmu-mir-330 mmu-mir-331 mmu-mir-339 mmu-mir-342 mmu-mir-343
mmu-mir-344g mmu-mir-345 mmu-mir-3473c mmu-mir-3473d mmu-mir-3473e mmu-mir-3473g mmu-mir-3535 mmu-mir-3569 mmu-mir-3618 mmu-mir-375 mmu-mir-376a mmu-mir-376b mmu-mir-376c mmu-mir-378a mmu-mir-383 mmu-mir-3960 mmu-mir-3971 mmu-mir-423 mmu-mir-425 mmu-mir-466q mmu-mir-483 mmu-mir-486b mmu-mir-488 mmu-mir-491 mmu-mir-497b
mmu-mir-5046 mmu-mir-5098 mmu-mir-5100 mmu-mir-5101 mmu-mir-5103 mmu-mir-5104b mmu-mir-5112 mmu-mir-5113 mmu-mir-5114 mmu-mir-5116 mmu-mir-5121 mmu-mir-5122 mmu-mir-5124a mmu-mir-5125 mmu-mir-5130 mmu-mir-5131 mmu-mir-5133 mmu-mir-5134 mmu-mir-5135 mmu-mir-5136 mmu-mir-5615-1 mmu-mir-5617 mmu-mir-5618 mmu-mir-5619 mmu-mir-5620
mmu-mir-5621 mmu-mir-5622 mmu-mir-5623 mmu-mir-5624 mmu-mir-5627 mmu-mir-5709 mmu-mir-5710 mmu-mir-6345 mmu-mir-6352 mmu-mir-6359 mmu-mir-6362 mmu-mir-6370 mmu-mir-6371 mmu-mir-6374 mmu-mir-6376 mmu-mir-6386 mmu-mir-6387 mmu-mir-6391 mmu-mir-6392 mmu-mir-6394 mmu-mir-6398 mmu-mir-6402 mmu-mir-6405 mmu-mir-6407 mmu-mir-6414
mmu-mir-6418 mmu-mir-6516 mmu-mir-652 mmu-mir-6538 mmu-mir-6539 mmu-mir-654 mmu-mir-6541 mmu-mir-6546 mmu-mir-664 mmu-mir-667 mmu-mir-670 mmu-mir-671 mmu-mir-678 mmu-mir-681 mmu-mir-684-1 mmu-mir-686 mmu-mir-6897 mmu-mir-6898 mmu-mir-6899 mmu-mir-690 mmu-mir-6900 mmu-mir-6901 mmu-mir-6902 mmu-mir-6904 mmu-mir-6905
mmu-mir-6907 mmu-mir-6908 mmu-mir-6910 mmu-mir-6911 mmu-mir-6912 mmu-mir-6913 mmu-mir-6914 mmu-mir-6915 mmu-mir-6916 mmu-mir-6917 mmu-mir-692-2 mmu-mir-692-3 mmu-mir-6920 mmu-mir-6921 mmu-mir-6922 mmu-mir-6925 mmu-mir-6926 mmu-mir-6928 mmu-mir-6929 mmu-mir-693 mmu-mir-6930 mmu-mir-6931 mmu-mir-6933 mmu-mir-6934 mmu-mir-6936
mmu-mir-6937 mmu-mir-6938 mmu-mir-6940 mmu-mir-6941 mmu-mir-6946 mmu-mir-6947 mmu-mir-6948 mmu-mir-695 mmu-mir-6951 mmu-mir-6952 mmu-mir-6953 mmu-mir-6954 mmu-mir-6955 mmu-mir-6957 mmu-mir-6958 mmu-mir-6959 mmu-mir-6960 mmu-mir-6962 mmu-mir-6964 mmu-mir-6965 mmu-mir-6966 mmu-mir-6967-1 mmu-mir-6967-2 mmu-mir-697 mmu-mir-6970
mmu-mir-6971 mmu-mir-6975 mmu-mir-6979 mmu-mir-698 mmu-mir-6984 mmu-mir-6986 mmu-mir-6987 mmu-mir-6988 mmu-mir-6992 mmu-mir-6996 mmu-mir-6997 mmu-mir-6998 mmu-mir-6999 mmu-mir-700 mmu-mir-7000 mmu-mir-7001 mmu-mir-7002 mmu-mir-7003 mmu-mir-7004 mmu-mir-7005 mmu-mir-7006 mmu-mir-7008 mmu-mir-7009 mmu-mir-7012 mmu-mir-7013
mmu-mir-7015 mmu-mir-7016 mmu-mir-7017 mmu-mir-7019 mmu-mir-702 mmu-mir-7020 mmu-mir-7021 mmu-mir-7024 mmu-mir-7026 mmu-mir-7027 mmu-mir-7028 mmu-mir-7029 mmu-mir-7032 mmu-mir-7033 mmu-mir-7035 mmu-mir-7036a mmu-mir-7036b mmu-mir-7037 mmu-mir-7038 mmu-mir-7039 mmu-mir-704 mmu-mir-7041 mmu-mir-7042 mmu-mir-7044 mmu-mir-7046
mmu-mir-7051 mmu-mir-7052 mmu-mir-7053 mmu-mir-7054 mmu-mir-7055 mmu-mir-7057 mmu-mir-706 mmu-mir-7061 mmu-mir-7063 mmu-mir-7064 mmu-mir-7065 mmu-mir-7067 mmu-mir-7068 mmu-mir-7069 mmu-mir-707 mmu-mir-7071 mmu-mir-7073 mmu-mir-7075 mmu-mir-7077 mmu-mir-7078 mmu-mir-7079 mmu-mir-7081 mmu-mir-7082 mmu-mir-7083 mmu-mir-7084
mmu-mir-7089 mmu-mir-709 mmu-mir-7090 mmu-mir-7115 mmu-mir-7117 mmu-mir-7118 mmu-mir-7119 mmu-mir-719 mmu-mir-721 mmu-mir-7214 mmu-mir-7219 mmu-mir-7227 mmu-mir-7229 mmu-mir-7235 mmu-mir-7237 mmu-mir-744 mmu-mir-759 mmu-mir-760 mmu-mir-761 mmu-mir-762 mmu-mir-7646 mmu-mir-7647 mmu-mir-7648 mmu-mir-7650 mmu-mir-7653
mmu-mir-7654 mmu-mir-7655 mmu-mir-7658 mmu-mir-7661 mmu-mir-7662 mmu-mir-7663 mmu-mir-7665 mmu-mir-7666 mmu-mir-7668 mmu-mir-7670 mmu-mir-7672 mmu-mir-7674 mmu-mir-7675 mmu-mir-7677 mmu-mir-7682 mmu-mir-7685 mmu-mir-7687 mmu-mir-7688 mmu-mir-7689 mmu-mir-7b mmu-mir-8092 mmu-mir-8093 mmu-mir-8094 mmu-mir-8095 mmu-mir-8097
mmu-mir-8098 mmu-mir-8103 mmu-mir-8104 mmu-mir-8105 mmu-mir-8108 mmu-mir-8109 mmu-mir-8114 mmu-mir-8118 mmu-mir-872 mmu-mir-9-3 mmu-mir-92b mmu-mir-93 mmu-mir-9718 mmu-mir-9768 mmu-mir-99b

microRNA set: Insm1
